# ATRIUM

Organism: Homo sapiens
Source: Enrichr library ARCHS4 Tissues
Set type: genes most highly and specifically expressed in a cell line or tissue across uniformly processed public RNA-seq samples
Resource: http://amp.pharm.mssm.edu/archs4

Genes (2313):
A2M, A3GALT2, A4GALT, AADACP1, ABCA6, ABCA8, ABCA9, ABCB10P4, ABCB11, ABCB4, ABCG4, ABHD16B, ABI3BP, ABLIM3, ABRA, ABTB2, ACADS, ACAP3, ACE2, ACER2, ACHE, ACKR1, ACKR3, ACKR4, ACOT2,
ACOX2, ACOX3, ACP4, ACSS2, ACSS3, ACTA1, ACTA2, ACTC1, ACTL10, ACTN2, ACVRL1, ADAM11, ADAM15, ADAM18, ADAM21, ADAM23, ADAM33, ADAMTS1, ADAMTS10, ADAMTS12, ADAMTS13, ADAMTS15, ADAMTS17, ADAMTS19, ADAMTS2,
ADAMTS3, ADAMTS5, ADAMTS7, ADAMTS7P3, ADAMTS8, ADAMTS9, ADAMTSL1, ADAMTSL2, ADAMTSL4, ADAMTSL5, ADCY4, ADCY5, ADCY6, ADCY9, ADGRA2, ADGRB2, ADGRD1, ADGRF5, ADGRG6, ADGRL2, ADGRL4, ADH1B, ADIRF, ADM, ADORA1,
ADPRHL1, ADRA1B, ADRA2B, ADRB1, ADSS1, AEBP1, AFAP1, AFAP1L1, AFAP1L2, AGAP13P, AGL, AGPAT2, AGRN, AGT, AGTR1, AGTR2, AHNAK, AHNAK2, AIG1P1, AJUBA, AK3P5, AK4, AKAP1, AKAP3, AKR1C1,
AKR1E2, ALB, ALDH1A2, ALDH1A3, ALDH4A1, ALDOC, ALPK2, ALX4, AMELX, AMER1, AMHR2, AMIGO3, AMOTL1, AMOTL2, ANGPT1, ANGPTL1, ANGPTL2, ANGPTL3, ANGPTL4, ANGPTL5, ANGPTL7, ANGPTL8, ANK1, ANK2, ANK3,
ANKRD1, ANKRD18A, ANKRD2, ANKRD26P4, ANKRD30BL, ANKRD50, ANKRD52, ANKRD53, ANKRD63, ANO1, ANO2, ANO5, ANOS1, ANTXR1, ANXA8, ANXA8L1, AOC3, AOX1, APBA1, APBB1, APCDD1, APCDD1L, APLN, APLNR, APOA1,
APOB, APOBEC2, APOD, APOE, APOL5, AQP1, AQP5, AQP7P1, AQP7P2, ARAP3, ARHGAP10, ARHGAP23, ARHGAP24, ARHGAP31, ARHGAP35, ARHGAP39, ARHGAP42, ARHGAP6, ARHGEF10L, ARHGEF15, ARHGEF17, ARHGEF25, ARHGEF37, ARL13A, ARL4D,
ARL5AP3, ARMCX2, ARSI, ARSJ, ART3, ART4, ARVCF, ASAP2, ASAP3, ASB10, ASB11, ASB15, ASB2, ASIP, ASPG, ASPN, ASS1, ASS1P10, ATG12P2, ATOH8, ATP11A, ATP13A3, ATP1A3, ATP1B1P1, ATP2A2,
ATP6V0CP3, ATP7B, ATP8A2P2, AVPR2, AXIN2, B3GALNT1, B3GALT2, B3GLCT, B3GNT9, B4GALNT3, B4GALT2, B4GAT1, BACE2, BAG3, BAHCC1, BAK1P2, BAMBI, BBS12, BCAM, BCAR1, BCHE, BCL6B, BCL9L, BCO2, BEND3P1,
BEND3P3, BGN, BLID, BMP1, BMP10, BMP2, BMP2KL, BMP4, BMP5, BMP6, BMP7, BMPER, BMPR1AP1, BMS1P11, BMS1P7, BMX, BNC1, BNC2, BNIP3P30, BNIP3P42, BNIP3P8, BOK, BRINP3, BRIX1P1, BRSK1,
C1GALT1C1L, C1QTNF1, C1QTNF5, C1QTNF7, C1R, C1S, C2CD4B, C3, C4A, C4B, C6, C7, CA8, CA9, CABLES2, CACNA1C, CACNA1G, CACNA1H, CACNA2D1, CACNA2D3, CADM3, CALB2, CALCRL, CALD1, CALHM2,
CAMK2B, CAMK2D, CAND2, CAP2, CAPN14, CARD10, CARNS1, CASKIN1, CASKIN2, CASQ1, CASQ2, CASTOR1, CASZ1, CATSPERT, CAV1, CAV2, CAV3, CAVIN1, CAVIN2, CAVIN3, CAVIN4, CBARP, CBY3, CCDC102A, CCDC106,
CCDC110, CCDC121, CCDC141, CCDC150P1, CCDC183, CCDC188, CCDC190, CCDC3, CCDC68, CCDC71, CCDC8, CCDC80, CCDC85A, CCDC85B, CCDC87, CCDC89, CCL11, CCL14, CCL2, CCL21, CCM2L, CCN1, CCN2, CCN3, CCN4,
CCN5, CCND1, CCNJP2, CD248, CD276, CD34, CD93, CDC42BPB, CDC42EP1, CDC42EP2, CDC42EP4, CDC42EP5, CDH11, CDH13, CDH16, CDH19, CDH2, CDH5, CDK14, CDK18, CDKL4, CDKN2C, CDON, CDR1, CDR2L,
CEBPD, CEL, CELSR2, CEMIP, CENPB, CEP170B, CEP295NL, CES1, CFAP58, CFAP77, CFB, CFD, CFH, CFL1P3, CGNL1, CHAC1, CHADL, CHIAP3, CHKB-CPT1B, CHODL, CHPF, CHPF2, CHRM2, CHRM4, CHRNE,
CHST1, CHST10, CHST3, CHST7, CHSY3, CIB2, CICP14, CILP, CIMAP1A, CIMAP1C, CIMAP3, CITED2, CITED4, CKM, CKMT2, CLCF1, CLCN4, CLCNKB, CLDN18, CLDN5, CLEC14A, CLEC3B, CLGN, CLIC3, CLIC4,
CLIC5, CLIP4, CLMP, CLSTN2, CLTB, CLTCL1, CLUH, CMTM5, CMYA5, CNN1, CNN2P3, CNOT12, CNTFR, CNTNAP3, CNTNAP3P2, COL11A2, COL12A1, COL13A1, COL14A1, COL15A1, COL16A1, COL18A1, COL1A1, COL1A2, COL21A1,
COL23A1, COL3A1, COL4A1, COL4A2, COL4A3, COL4A4, COL4A5, COL4A6, COL5A1, COL5A2, COL5A3, COL6A1, COL6A2, COL6A3, COL6A6, COL7A1, COL8A2, COL9A3, COLEC11, COLGALT2, COLQ, COMTD1, COPZ2, COQ10BP2, CORIN,
CORO2B, CORO6, COX4I2, COX5BP2, COX5BP3, COX6A2, COX7A1, COXFA4L2, CPLANE2, CPLX3, CPNE5, CPT1B, CPTP, CPXM2, CPZ, CRACR2B, CRAT, CRIP2, CRIPTOP6, CRLF1, CRYAB, CRYBG3, CRYM, CSDC2, CSF1,
CSGALNACT1, CSPG4, CSPG4P10, CSPG4P11, CSPG4P5, CSRP3, CTBP2P8, CTDSPL, CTHRC1, CTIF, CTNNA3, CTNNAL1, CTRB2, CTSF, CTU1, CUEDC1, CXCL12, CXCL6, CYBRD1, CYCSP10, CYCSP24, CYGB, CYP26B1, CYP2J2, CYP39A1,
CYP3A51P, CYP3A7-CYP3A51P, CYP4F30P, CYP4X1, CYP4Z2P, CYP7B1, CYS1, CYTH3, DAAM2, DAB2IP, DACT1, DACT2, DAG1, DAGLA, DAPK3, DBH, DCAF12L2, DCHS1, DCLK2, DCN, DDIT4L, DDR1, DDTP1, DENND2B, DES,
DEXI, DGKI, DHH, DHRS7C, DHRS9, DIP2C, DIPK1B, DIPK1C, DIRAS1, DIRAS3, DIXDC1, DKK1, DKK2, DKK3, DLG4, DLL4, DMD, DMPK, DNAAF3, DNAJB5, DNAJC6, DNASE1L1, DNER, DNM1P47, DNM1P51,
DOC2GP, DOCK6, DOHH, DOK4, DOK5, DOK7, DPF3, DPP3P2, DPRXP5, DPT, DPY19L1, DPY19L1P2, DPY19L2, DPY19L2P1, DPY19L2P3, DPY19L2P4, DPYSL4, DSC1, DSC2, DSG1, DSP, DUOXA2, DUSP13B, DUSP15, DUSP26,
DUSP29, DUSP5P1, DUTP7, DVL1, DYRK1B, DYRK3, DYSF, DZIP1L, EBF2, EBF3, EBF4, ECE1, ECHDC3, ECM1, ECM2, ECSCR, EDA, EDDM3B, EDDM3CP, EDN1, EDNRA, EDNRB, EEF1A2, EEF1DP3, EFEMP1,
EFEMP2, EFHC2, EFNA1, EFNB1, EFNB3, EFS, EGF, EGFL7, EGFLAM, EGFR, EGLN3, EHD2, EHD3, EIF3KP1, EIF4A2P1, ELFN1, ELN, ELOA3P, ELOBP4, ELOVL2, EMCN, EMILIN1, EMILIN3, EMP1, ENDOG,
ENG, ENO3, ENPEP, ENPP7P12, ENTREP1, ENTREP2, EPAS1, EPB41L4B, EPHA2, EPHA3, EPHA4, EPHA5, EPHA7, EPHB4, EPN2, EPN3, EPOR, EPS8, ERBB2, ERBB4, ERF, ESAM, ESPNL, ESRRA, ESRRB,
ESRRG, ETV1, EVA1B, EVA1C, EVC, EVC2, EVI5L, EXOC3L1, EXOC6B, EXT1, EXTL1, EYA2, EYA4, F10, F8, FABP3, FABP4, FAIM2, FAM110B, FAM131C, FAM151A, FAM162B, FAM163B, FAM167B, FAM171A1,
FAM171A2, FAM204CP, FAM20C, FAM216B, FAM222A, FAM228A, FAM27B, FAM27E3, FAM43A, FAM43B, FAM50B, FAM53A, FAM53B, FAM78A, FAM90A26, FAT1, FAT4, FBLIM1, FBLN1, FBLN2, FBLN5, FBN1, FBN2, FBXL22, FBXL7,
FBXO10, FBXO32, FBXO40, FCF1P5, FCN3, FEM1AP2, FERMT1, FERMT2, FGD1, FGD5, FGF1, FGF10, FGF11, FGF12, FGF18, FGF2, FGF7, FGFRL1, FHIP1A, FHL1, FHL2, FHOD3, FIBIN, FIGN, FILIP1,
FILIP1L, FITM1, FITM2, FJX1, FKBP10, FKBP9, FLG, FLNC, FLRT1, FMO2, FMO6P, FMOD, FN1, FNDC1, FNDC4, FNDC5, FNTAP2, FOXC1, FOXC2, FOXD3, FOXL1, FOXO3B, FOXO6, FOXS1, FRAS1,
FREM1, FRMD3, FRMD5, FRMPD4, FSCN1P1, FSCN2, FSTL1, FSTL3, FTCD, FXYD1, FYCO1, FZD1, FZD4, FZD6, FZD8, G0S2, GAB1, GABRE, GADD45G, GAL3ST3, GALNT15, GALNT18, GAPDHP33, GAREM1, GARIN1A,
GAS1, GAS2L1, GAS6, GASK1B, GATA4, GATA5, GATA6, GBE1, GBX1, GCK, GCOM1, GDF2, GDF5, GDF6, GEM, GEMIN8P4, GFOD1, GFPT2, GFRA1, GFRA3, GGT5, GGTLC4P, GHRH, GJA1, GJA3,
GJA4, GJA5, GJC2, GJD3, GLI2, GLIS1, GLIS2, GLP1R, GLRB, GLT8D2, GLTPD2, GMPR, GNA11, GNA14, GNG11, GNG12, GOLGA2P3Y, GOLGA8M, GOLGA8T, GOT1, GP1BB, GPAT2, GPC1, GPC3, GPC6,
GPD1L, GPER1, GPHA2, GPIHBP1, GPR135, GPR146, GPR153, GPR17, GPR22, GPR4, GPR52, GPR62, GPR79P, GPRASP2, GPRC5B, GPRC5C, GPSM1, GPX3, GPX8, GRAMD4, GRB14, GREB1L, GRIN2C, GRK5, GSG1L,
GSN, GSTM3P2, GSTT2, GTF2A1L, GUCY1A2, GXYLT1P3, GXYLT1P4, GXYLT1P6, GXYLT2, GYS1, H1-9P, H2AC20, H2AC21, H2BC10, H2BP2, H3-7, H3C1, H3C13, H3C14, H3C15, H3C7, H3P4, H4C1, H4C13, H4C2,
H4C4, H4C6, HACD1, HAND1, HAND2, HAPLN2, HAS1, HBA1, HBA2, HCG4, HCG9P5, HCN1, HCN2, HCN4, HDAC11, HECW2, HEG1, HEPH, HES4, HEYL, HFM1, HGF, HHATL, HHIPL1, HHIPL2,
HIC1, HIF1AP1, HIPK4, HJV, HMCN1, HMGB1P23, HMGB3P10, HMGB3P14, HMGB3P20, HMGB3P9, HMGCS2, HMGN2P15, HNRNPDLP4, HNRNPLP2, HOMER1, HPD, HPR, HR, HRC, HRCT1, HRNR, HSD11B1, HSD3B1, HSD3BP3, HSD3BP4,
HSD3BP5, HSFX1, HSPA12A, HSPA12B, HSPB1, HSPB2, HSPB3, HSPB6, HSPB7, HSPB8, HSPD1P11, HSPE1P19, HSPE1P26, HSPG2, HTATSF1P2, HTR2B, HTR4, HTRA1, HTRA3, HYAL1, HYAL2, HYDIN2, ID1, ID3, ID4,
IER5L, IFNA20P, IFT70A, IGF2, IGFBP1, IGFBP3, IGFBP4, IGFBP5, IGFBP6, IGFBP7, IGIP, IGSF10, IGSF3, IGSF5, IGSF9B, IKBKGP1, IL11RA, IL17B, IL17RC, IL1R1, IL25, IL33, IL33R, IL36R, IL6,
ILF2P1, IMPDH1P6, INHA, INHBB, INMT, INMT-MINDY4, INPP5A, INPP5J, INPPL1, IP6K3, IQSEC3P1, IRF2BP1, IRF6, IRS1, IRX3, ISLR, ISM2, ISOC1, ISOC2, ITGA10, ITGA11, ITGA5, ITGA7, ITGA8, ITGA9,
ITGAV, ITGB1BP2, ITGB3, ITGB5, ITIH3, ITLN1, ITPKC, ITPRIP, JAG1, JAG2, JCAD, JPH1, JPH2, JUP, KANK1, KANK2, KANK3, KAZALD1, KBTBD11-OT1, KBTBD13, KCNA4, KCNA5, KCND3, KCNG2, KCNH2,
KCNIP2, KCNIP3, KCNJ11, KCNJ12, KCNJ4, KCNJ8, KCNK1, KCNK13, KCNK15, KCNMB2, KCNN2, KCNQ1, KCNQ4, KCNS2, KCNT2, KCTD12, KCTD15, KCTD17, KCTD9P4, KDELR3, KDM4E, KDR, KIAA1217, KIAA1614, KIAA1755,
KIF1C, KIF26A, KIF26B, KIF7, KIRREL1, KITLG, KLF15, KLF2, KLF4, KLHDC8B, KLHL11, KLHL13, KLHL22, KLHL25, KLHL3, KLHL30, KLHL31, KLHL38, KLHL4, KLHL40, KLHL41, KLK5, KRABD3, KRT18, KRT18P34,
KRT18P60, KRT7, KRT74, KRT87P, KRT8P46, LAGE3P1, LAMA2, LAMA3, LAMA4, LAMA5, LAMB1, LAMB2, LAMC1, LARGE1, LARP6, LATS2, LCN10, LCN6, LDB2, LDB3, LDHAL6EP, LDHD, LDLRAD2, LEPR, LETM1P2,
LGI4, LGR4, LGR6, LHFPL6, LHX6, LHX9, LIFR, LIMS2, LIMS4, LIN7A, LINGO1, LMAN1L, LMNA, LMO7, LMOD1, LMOD2, LMTK2, LNP1, LNX1, LOC102723475, LONRF2P1, LOX, LOXL1, LPAR1, LPAR3,
LPL, LRCH2, LRFN4, LRIG1, LRIG3, LRP1, LRP3, LRP4, LRP5, LRRC10, LRRC14B, LRRC17, LRRC20, LRRC24, LRRC32, LRRC37A15P, LRRC39, LRRC53, LRRC73, LRRC75B, LRRN4, LSMEM2, LTBP1, LTBP2, LTBP4,
LTC4S, LUM, LURAP1L, LYNX1, LYVE1, LZTS2, MAB21L2, MACROD1, MAFK, MAMDC2, MAMSTR, MAN1A2P1, MAOA, MAOB, MAP1LC3A, MAP3K6, MAPK11, MAPK4, MAPKAPK2, MARCHF11, MARCHF3, MARK1, MARVELD1, MAST2, MATN2,
MB, MBLAC1, MCAM, MCC, MCCD1, MCCD1P2, MCHR1, MDFI, ME1, MECOM, MED28P7, MEDAG, MEF2A, MEGF6, MEGF8, MEI4, MEIOSIN, MEIS2, MEIS3, MEIS3P1, MEIS3P2, MELTF, MEOX1, MEOX2, MESP1,
MESTP1, METRN, METRNL, METTL24, MFAP4, MFAP5, MFGE8, MFN2, MGARP, MGAT5, MGP, MIB2, MICAL2, MID1, MID2, MITF, MLF1, MLF2, MLIP, MLLT10P2, MLNR, MLYCD, MMP11, MMP14, MMP15,
MMP19, MMP2, MMP21, MMP23B, MMP28, MMRN2, MN1, MOCS1, MOXD1, MPP2, MPP3, MPRIPP1, MPZ, MRAS, MRC2, MRGPRF, MROH2B, MROH5, MROH7-TTC4, MRPS36P4, MSC, MSH4, MSLN, MSLNL, MSRB3,
MT1HL1, MTAPP1, MTARC2, MTATP6P16, MTATP6P19, MTCL1, MTCO1P28, MTCO1P8, MTCO2P16, MTCO3P19, MTND1P36, MTND2P26, MTND4P32, MTRNR2L2, MTRNR2L8, MTSS2, MTUS1, MTUS2, MUC16, MUSK, MXRA5, MXRA7, MXRA8, MYADML2, MYBPC3,
MYBPHL, MYCT1, MYH13, MYH4, MYH6, MYH7, MYH7B, MYL2, MYL3, MYL4, MYL7, MYL9, MYLK3, MYLK4, MYO18B, MYO1C, MYO1H, MYOC, MYOCD, MYOM1, MYOM2, MYOM3, MYOT, MYOZ1, MYOZ2,
MYPN, MYRF, MYRIP, MYZAP, NAA11, NACAD, NACC1, NACC2, NAGLU, NAGS, NALF2, NANOGNBP2, NAV2, NBL1, NCAM2, NCKIPSD, NCS1, NDN, NDRG4, NDST1, NDUFAF4P3, NDUFAF4P4, NEBL, NECAB3, NECTIN2,
NEK10, NEK7, NES, NEURL1B, NEURL2, NEURL4, NEXN, NFASC, NFATC4, NFIB, NFIX, NGF, NGFR, NHERF2, NHLRC1, NHLRC4, NIBAN1, NIBAN2, NID1, NID2, NIP7P3, NIPSNAP3B, NKAPL, NKD2, NKX2-5,
NLRX1, NMNAT2, NMRK2, NNMT, NOC2LP1, NOL3, NOMO1, NOS3, NOTCH1, NOTCH3, NPAS1, NPAS2, NPHP3-ACAD11, NPNT, NPPA, NPPB, NPPC, NPR1, NPR2, NPR3, NPTX2, NPTXR, NPY1R, NPY2R, NPY4R,
NPY5R, NPY6RP, NR0B2, NR2F1, NR2F2, NR2F6, NR4A1, NR4A3, NRAP, NRARP, NRBP2, NRK, NRSN2, NRTN, NT5C1A, NT5C1B, NT5DC2, NTM, NTMT2, NTN1, NTN3, NUAK1, NUDT19P5, NUDT8, NUP210P3,
NUTM2D, NXPH2, NXPH3, NXPH4, NYAP1, NYNRIN, OACYLP, OBSCN, OBSL1, OGDH, OGDHL, OGN, OIT3, OLFML1, OLFML2A, OLFML2B, OLFML3, OMD, OPLAH, OPN1SW, OPN4, OR13E1P, OR2A3P, OR2C3, OR2S1P,
OR51E1, OR5AK4P, OR6A2, OR7E2P, OR7M1P, OSBPL5, OSMR, OSR1, OSR2, OTOGL, OVCH1, OVOL3, OXCT2, OXCT2P1, P3H3, P4HA2, PABPC4L, PABPC5, PACSIN3, PALD1, PALLD, PALM, PALM2AKAP2, PALMD, PAMR1,
PANK4, PAPOLB, PAPPA, PAPPA2, PAQR9, PARD3, PARD3B, PARM1, PARVA, PCBP4, PCDH1, PCDH12, PCDH18, PCDH20, PCDH7, PCDHB10, PCDHB12, PCDHB14, PCDHB15, PCDHB18P, PCDHB4, PCDHB5, PCDHB7, PCDHB8, PCDHGA11,
PCDHGA12, PCDHGA2, PCDHGA3, PCDHGA4, PCDHGA7, PCDHGA9, PCDHGB1, PCDHGB2, PCDHGB3, PCDHGB4, PCDHGB5, PCDHGB7, PCDHGB9P, PCDHGC3, PCDHGC5, PCED1CP, PCOLCE, PCOLCE2, PDC, PDE10A, PDE1A, PDE1C, PDE2A, PDE3A, PDE7B,
PDE8B, PDGFB, PDGFD, PDGFRA, PDGFRB, PDK2, PDK4, PDLIM3, PDLIM4, PDLIM5, PDZD2, PDZRN3, PEAR1, PEBP4, PEG3, PELI3, PENK, PER1, PERM1, PERP, PES1P2, PFKP, PFN1P3, PFN4, PGAM2,
PGBD4P3, PGM1, PGM5, PGPEP1L, PGR, PHETA2, PHYHIP, PI15, PI16, PID1, PIGZ, PIP5K1C, PKD1, PKD1L1, PKD1L3, PKD1P1, PKD1P5, PKDCC, PKDREJ, PKHD1L1, PKIG, PKMP3, PKNOX2, PKP2, PLA2G12B,
PLA2G2A, PLA2G4A, PLA2G5, PLAAT1, PLAC1, PLAC9, PLAT, PLCD1, PLCL1, PLCXD3, PLD1, PLEC, PLEKHA4, PLEKHA6, PLEKHA7, PLEKHF1, PLEKHG5, PLIN4, PLK2, PLN, PLP1, PLPP1, PLPP3, PLPP7, PLSCR4,
PLVAP, PLXNA1, PLXNA2, PLXNA4, PLXNB1, PLXNB2, PLXNB3, PLXND1, PMP22, PNCK, PNMA8B, PNMT, PODN, POF1B, POGLUT2, POLR2KP1, POLR3DP1, POM121L1P, POM121L9P, POMC, POMGNT2, POPDC1, POPDC2, POPDC3, PORCN,
POSTN, PPARGC1A, PPFIA4, PPIC, PPL, PPM1J, PPP1R12B, PPP1R12C, PPP1R13B, PPP1R14A, PPP1R14BP5, PPP1R14C, PPP1R1A, PPP1R26, PPP1R26P1, PPP1R3A, PPP1R3B, PPP1R3C, PPP1R3F, PPP1R3G, PPP2R3A, PPP2R3B, PPP2R5B, PRADC1, PRCD,
PRDM11, PRDM6, PRDX2P3, PRDX3P4, PRG4, PRH2, PRICKLE1, PRICKLE2, PRIMA1, PRKAA2, PRKACA, PRKAG2, PRKD1, PRKG1, PROB1, PROK1, PROS1, PROX1, PRPH2, PRR13P1, PRR15, PRRG1, PRRT4, PRRX1, PRRX2,
PRSS35, PRSS42P, PRSS44P, PRSS45P, PRSS48, PRX, PSD3, PTCHD3P1, PTCHD3P2, PTDSS2, PTGDS, PTGES2, PTGFRN, PTGIS, PTGS1, PTH1R, PTP4A3, PTPDC1, PTPN20, PTPN21, PTPRB, PTPRG, PTPRM, PTPRQ, PTPRS,
PTPRU, PVR, PWWP3B, PXDC1, PXDN, PXDNL, PXMP2, PYGB, PYGM, QRFP, QRFPR, QSOX1, RAB11FIP3, RAB11FIP5, RAB20, RAB23, RAB3IL1, RAB5CP2, RAB7B, RAB9B, RAD51AP2, RADIL, RAF1P1, RAI1, RAMP1,
RAMP2, RAMP3, RANP4, RAPGEF3, RAPGEF5, RARA, RARB, RARRES1, RARRES2, RASD1, RASIP1, RASL10B, RASL11A, RASL11B, RASL12, RASSF10, RASSF8, RBFOX1, RBM17P2, RBM17P3, RBM20, RBM22P3, RBM22P5, RBM24, RBM38,
RBMS3, RBPMS, RBPMS2, RCAN2, RCN3, RCOR2, RD3L, RDH14, REC114, RELL1, RELN, REM1, REP15, RGL1, RGS11, RGS3, RGS4, RGS5, RGS6, RGS7BP, RGS9BP, RHAG, RHBDF1, RHBDL3, RHOB,
RHOBTB1, RHOBTB2, RHOD, RILP, RIPK4, RNASE1, RNF126P1, RNF138P1, RNF148, RNF152P1, RNF180, RNF207, RNF224, ROBO4, ROPN1, ROPN1B, ROR1, ROR2, RPL17P17, RPL23AP86, RPL35P6, RPL3L, RPL7AP10, RPL7AP28, RPL7P3,
RPL9P16, RPP25, RPS12P20, RPS12P5, RPS20P31, RPS26P21, RPS27P16, RPS29P22, RPS2P32, RPS3P2, RPS6KA2, RPSAP70, RRAD, RRAS, RSL24D1P6, RSPO1, RSU1P3, RTEL1-TNFRSF6B, RTL1, RTL3, RTL8B, RTL9, RTN4RL1, RUSC2, RYR2,
S100A1, S100A16, S1PR1, S1PR3, SACK1B, SAMD11, SAMD4A, SAMTOR, SASH1, SBK2, SBK3, SCARA3, SCARA5, SCARF2, SCGB2B3P, SCMH1, SCML2P2, SCN10A, SCN1B, SCN4A, SCN5A, SCN7A, SCRIB, SCT, SDK1,
SEBOX, SEC16B, SELE, SELENBP1, SELENOM, SELP, SEMA3B, SEMA3C, SEMA3F, SEMA3G, SEMA5A, SEMA6C, SEPTIN10, SEPTIN5, SERINC4, SERP2, SERPINA3, SERPINA5, SERPIND1, SERPING1, SERPINH1, SFRP1, SFRP4, SFRP5, SGCA,
SGCD, SGCE, SGCG, SH3BGR, SH3BP4, SH3D19, SH3GL1P2, SH3PXD2A, SH3PXD2B, SH3RF2, SH3RF3, SH3TC2, SHANK3, SHB, SHC2, SHD, SHISA3, SHISA4, SHMT1P1, SHOX2, SHROOM4, SIPA1L2, SIRT4, SIX2, SIX5,
SKI, SLC10A6, SLC12A4, SLC12A7, SLC16A12, SLC16A5, SLC16A8, SLC17A3, SLC19A2, SLC1A1, SLC1A7, SLC20A2, SLC22A17, SLC22A3, SLC25A10, SLC25A12, SLC25A15P3, SLC25A1P5, SLC25A36P1, SLC25A4, SLC26A1, SLC26A10P, SLC26A7, SLC26A9, SLC27A6,
SLC2A10, SLC2A12, SLC33A2, SLC34A3, SLC35E1P1, SLC35G6, SLC39A13, SLC39A14, SLC41A1, SLC45A1, SLC45A2, SLC49A3, SLC4A2, SLC4A3, SLC5A1, SLC5A12, SLC66A1LP, SLC6A13, SLC6A4, SLC6A8, SLC7A2, SLC7A4, SLC8A1, SLC9A3P3, SLC9C1,
SLC9C2, SLCO2A1, SLIT2, SLIT3, SLITRK3, SLITRK6, SLN, SMAD6, SMAD7, SMARCD3, SMCO1, SMCO3, SMIM1, SMIM10, SMIM10L2A, SMIM10L2B, SMIM2, SMIM9, SMO, SMOC2, SMPX, SMTN, SMTNL2, SMYD1, SNAI1,
SNAI2, SNCG, SNED1, SNPH, SNTA1, SNX18P12, SNX18P1Y, SNX18P8, SNX18P9, SNX21, SNX33, SNX7, SOBP, SOD3, SORBS1, SORBS2, SORBS3, SORCS1, SOST, SOSTDC1, SOX10, SOX15, SOX17, SOX18, SOX8,
SPAAR, SPARC, SPARCL1, SPATA20, SPATA24, SPATA31F1, SPEG, SPESP1, SPHKAP, SPINK13, SPINK7, SPMIP6, SPOCK1, SPON1, SPR, SPRR2F, SPRY1, SPRY2, SPRY4, SPSB1, SPSB4, SPTB, SPTBN4, SPTBN5, SPX,
SRF, SRL, SRPK3, SRPX, SRPX2, SRRM3, SSC5D, SSPN, SSR4P1, SSTR5, ST3GAL3, ST3GAL4, ST6GALNAC3, ST6GALNAC4, STAB1, STARD13, STBD1, STC1, STC2, STK25P1, STON1, STUM, STXBP6, SUGCT, SUGT1P1,
SULF1, SUSD2, SVEP1, SVIL, SYDE1, SYN1, SYNC, SYNDIG1, SYNM, SYNPO, SYNPO2, SYNPO2L, SYNPR, SYPL2, TACC2, TACR2, TAGLN, TAMALIN, TANC1, TAOK2, TAS1R3, TAS2R15P, TATDN2P3, TAX1BP3, TBC1D16,
TBC1D4, TBKBP1, TBX15, TBX18, TBX2, TBX20, TBX3, TBX5, TCAF1P1, TCAP, TCEA3, TCF15, TCF21, TCF24, TCIM, TDRD10, TEAD1, TEAD2, TEAD3, TEAD4, TECRL, TECTA, TEF, TEK, TENM2,
TENT5B, TFPI2, TGFB1I1, TGFB2, TGFB3, TGFBI, TGFBR2, TGFBR3, TGFBR3L, TGM1, TGM2, THAP10, THBD, THBS2, THBS4, THEM6, THRA, THSD1, THSD4, TIE1, TIGD5, TIMP3, TIMP4, TINAGL1, TJP1,
TLCD4, TLE2, TLE6, TLL1, TLN2, TLR4, TLX1, TM4SF1, TM4SF18, TMCC2, TMED10P2, TMEM100, TMEM117, TMEM121, TMEM129, TMEM132C, TMEM139, TMEM14EP, TMEM151A, TMEM185B, TMEM198, TMEM200C, TMEM201, TMEM204, TMEM229A,
TMEM240, TMEM252, TMEM47, TMEM88, TMOD1, TMT1B, TMTC1, TNFRSF12A, TNFRSF19, TNFSF12, TNMD, TNN, TNNC1, TNNI1, TNNI3, TNNI3K, TNNT2, TNNT3, TNRC18P1, TNS1, TNS2, TNXA, TNXB, TOM1L2, TP53I11,
TP53I13, TP53INP2, TPM1, TPM2, TPPP, TRABD2B, TRAK2, TRARG1, TRDN, TRIL, TRIM47, TRIM54, TRIM55, TRIM63, TRIP10, TRL-AAG2-3, TRPC1, TRPC4, TRPM5, TSLP, TSPAN12, TSPAN18, TSPAN4, TSPAN9, TSPYL5,
TSSK1B, TSSK5P, TST, TTC36, TTLL11, TTN, TTYH2, TUB, TUBA3D, TUBA3E, TUBA8, TUBB6, TUSC1, TWIST1, TWIST2, TXLNB, TXNRD3, TYRO3P, TYRP1, UBE2D3P3, UBE2L2, UBTD1, UCN, UCP1, UFSP1,
UHRF2P1, ULBP3, ULK4, UNC45B, UNC5B, UNC5C, UPK3B, USH2A, USP13, USP17L1, USP17L7, USP35, UTS2R, VANGL1, VASH1, VASN, VAT1L, VAX2, VCAM1, VCAN, VCL, VEGFA, VEGFB, VEGFC, VEGFD,
VIT, VLDLR, VN1R107P, VN1R108P, VN1R83P, VN1R85P, VPS37D, VSTM2L, VTN, VWA1, VWA8, VWC2, VWF, WBP1LP2, WFS1, WLS, WNK2, WNT11, WNT6, WT1, WWC2, XIRP1, XIRP2, XK, XPNPEP2,
YAP1, YAP1P1, YIPF7, YY1P1, ZBTB12, ZBTB16, ZBTB22, ZBTB42, ZBTB45P1, ZBTB45P2, ZBTB46, ZBTB47, ZC3HAV1L, ZCCHC24, ZDHHC1, ZDHHC11, ZFPM2, ZFYVE9, ZNF112, ZNF132, ZNF205, ZNF214, ZNF219, ZNF229, ZNF300P1,
ZNF358, ZNF385B, ZNF41, ZNF423, ZNF436, ZNF444P1, ZNF454, ZNF460, ZNF467, ZNF469, ZNF491, ZNF503, ZNF512B, ZNF521, ZNF602P, ZNF608, ZNF628, ZNF629, ZNF676, ZNF680P1, ZNF697, ZNF704, ZNF728, ZNF768, ZNF777,
ZNF784, ZNF805, ZNF807P, ZNF837, ZNF853, ZNF865, ZNRF2P1, ZNRF2P2, ZSCAN1, ZSCAN12P1, ZSCAN20, ZSCAN23, ZXDA
